Entamoeba histolytica Infection
Homo sapiens, DisGeNET, curated associations

UMLS: C4316791
Class: Disease or Syndrome

Associated genes (6):
- IFNG (interferon gamma): score 0.30; CTD; 1 papers
- IL1B (interleukin 1 beta): score 0.30; CTD; 1 papers
- IL2 (interleukin 2): score 0.30; CTD; 1 papers
- IL5 (interleukin 5): score 0.30; CTD; 1 papers
- IL6 (interleukin 6): score 0.30; CTD; 1 papers
- IL10 (interleukin 10): score 0.30; CTD; 1 papers
